# regulation of synaptic vesicle exocytosis (GO:2000300)

Organism: Danio rerio
Source: FishEnrichr library GO Biological Process 2018
Set type: genes annotated to a Gene Ontology biological process

Genes (10):
rims2b, rims4, napba, napab, rims1b, rab3aa, rims3, napaa, rims2a, napbb
